glucuronoside transport
Homo sapiens, Gene Ontology annotations

The directed movement of glucuronosides into, out of or within a cell, or between cells, by means of some agent such as a transporter or pore. Glucuronosides are any compound formed by combination of glycosidic linkage of a hydroxy compound (e.g. an alcohol or a saccharide) with the anomeric carbon atom of glucuronate.

Identifier: GO:0015779
Synonyms: glucuronide transport
Parent terms: is a glycoside transport
Aspect: biological process
Evidence codes: IEA electronic annotation

Genes annotated directly (1):
- ABCC3 (ATP binding cassette subfamily C member 3): involved in, IEA
